regulation of mitochondrial mRNA stability
Mus musculus, Gene Ontology annotations

Any process that modulates the propensity of mitochondrial mRNA molecules to degradation. Includes processes that both stabilize and destabilize mitochondrial mRNAs.

Identifier: GO:0044528
Parent terms: is a regulation of mRNA stability
Aspect: biological process
Evidence codes: IBA biological aspect of ancestor; IEA electronic annotation; ISO sequence orthology; ISS sequence or structural similarity

Genes annotated directly (7):
- Fastkd5 (FAST kinase domains 5): involved in, IEA; IBA
- Tbrg4 (transforming growth factor beta regulated gene 4): involved in, IEA; ISS; IBA; ISO
- Fastkd2 (FAST kinase domains 2): involved in, IEA; IBA
- Fastk (Fas-activated serine/threonine kinase): involved in, IEA; IBA
- Fastkd1 (FAST kinase domains 1): involved in, IEA; ISS; IBA; ISO
- Fastkd3 (FAST kinase domains 3): involved in, IEA; ISS; IBA; ISO
- Pde12 (phosphodiesterase 12): involved in, IEA; ISO
